mitochondrial DNA repair
Candidozyma auris, Gene Ontology annotations

The process of restoring mitochondrial DNA after damage.

Identifier: GO:0043504
Parent terms: is a DNA repair; is a mitochondrial DNA metabolic process
Aspect: biological process
Evidence codes: IEA electronic annotation

Genes annotated directly (1):
- B9J08_002675: acts upstream of or within, IEA
